# HIV Infections

Organism: Homo sapiens
Source: Harmonizome dataset CTD Gene-Disease Associations
Set type: disease
Association: gene-disease associations by manual literature curation
Measurement: association by literature curation

Genes (120):
- CDKN1A (cyclin dependent kinase inhibitor 1A)
- PSMC5 (proteasome 26S subunit, ATPase 5)
- CCL2 (C-C motif chemokine ligand 2)
- CCL3 (C-C motif chemokine ligand 3)
- KPNB1 (karyopherin subunit beta 1)
- CD209 (CD209 molecule)
- ALB (albumin)
- ARAP3 (ArfGAP with RhoGAP domain, ankyrin repeat and PH domain 3)
- PSMA6 (proteasome 20S subunit alpha 6)
- SRSF1 (serine and arginine rich splicing factor 1)
- SRSF9 (serine and arginine rich splicing factor 9)
- SRF (serum response factor)
- PSMC3 (proteasome 26S subunit, ATPase 3)
- CDC42 (cell division cycle 42)
- CCT5 (chaperonin containing TCP1 subunit 5)
- BIRC2 (baculoviral IAP repeat containing 2)
- YY1 (YY1 transcription factor)
- CX3CR1 (C-X3-C motif chemokine receptor 1)
- MDM2 (MDM2 proto-oncogene)
- BIRC3 (baculoviral IAP repeat containing 3)
- EIF6 (eukaryotic translation initiation factor 6)
- ALYREF (Aly/REF export factor)
- HSPH1 (heat shock protein family H (Hsp110) member 1)
- SIRT1 (sirtuin 1)
- CCT3 (chaperonin containing TCP1 subunit 3)
- CCT7 (chaperonin containing TCP1 subunit 7)
- MBL2 (mannose binding lectin 2)
- DNAJC7 (DnaJ heat shock protein family (Hsp40) member C7)
- PSME4 (proteasome activator subunit 4)
- PSME2 (proteasome activator subunit 2)
- PSME3 (proteasome activator subunit 3)
- PSME1 (proteasome activator subunit 1)
- CCR3 (C-C motif chemokine receptor 3)
- SFPQ (splicing factor proline and glutamine rich)
- SERPINA1 (serpin family A member 1)
- HSP90AA1 (heat shock protein 90 alpha family class A member 1)
- RAB32 (RAB32, member RAS oncogene family)
- HSPA9 (heat shock protein family A (Hsp70) member 9)
- NUTF2 (nuclear transport factor 2)
- RANBP1 (RAN binding protein 1)
- SF3A3 (splicing factor 3a subunit 3)
- IL2 (interleukin 2)
- BAX (BCL2 associated X, apoptosis regulator)
- ARHGDIB (Rho GDP dissociation inhibitor beta)
- ARHGDIA (Rho GDP dissociation inhibitor alpha)
- U2AF1 (U2 small nuclear RNA auxiliary factor 1)
- EIF4A1 (eukaryotic translation initiation factor 4A1)
- RAB11B (RAB11B, member RAS oncogene family)
- MAZ (MYC associated zinc finger protein)
- FCER2 (Fc epsilon receptor II)
- ARHGAP4 (Rho GTPase activating protein 4)
- HSP90AB1 (heat shock protein 90 alpha family class B member 1)
- CXCL12 (C-X-C motif chemokine ligand 12)
- EMG1 (EMG1 N1-specific pseudouridine methyltransferase)
- IL2RA (interleukin 2 receptor subunit alpha)
- PTCH1 (patched 1)
- GADD45A (growth arrest and DNA damage inducible alpha)
- HDGF (heparin binding growth factor)
- IL10 (interleukin 10)
- CCL11 (C-C motif chemokine ligand 11)
- SLC11A1 (solute carrier family 11 member 1)
- CXCR1 (C-X-C motif chemokine receptor 1)
- PSMD8 (proteasome 26S subunit, non-ATPase 8)
- PSMD6 (proteasome 26S subunit, non-ATPase 6)
- PSMD3 (proteasome 26S subunit, non-ATPase 3)
- CLIC1 (CLIC family member 1)
- IL4R (interleukin 4 receptor)
- RAN (RAN, member RAS oncogene family)
- PPIB (peptidylprolyl isomerase B)
- PSMB4 (proteasome 20S subunit beta 4)
- ODC1 (ornithine decarboxylase 1)
- ILF2 (interleukin enhancer binding factor 2)
- HLA-B (major histocompatibility complex, class I, B)
- SNRPD3 (small nuclear ribonucleoprotein D3 polypeptide)
- PSMD13 (proteasome 26S subunit, non-ATPase 13)
- TRIM5 (tripartite motif containing 5)
- EIF4EBP1 (eukaryotic translation initiation factor 4E binding protein 1)
- CD28 (CD28 molecule)
- HSPD1 (heat shock protein family D (Hsp60) member 1)
- LYN (LYN proto-oncogene, Src family tyrosine kinase)
- HP (haptoglobin)
- KIR3DL1 (killer cell immunoglobulin like receptor, three Ig domains and long cytoplasmic tail 1)
- PRPF8 (pre-mRNA processing factor 8)
- BAG3 (BAG cochaperone 3)
- PSMA5 (proteasome 20S subunit alpha 5)
- PSMA4 (proteasome 20S subunit alpha 4)
- GTF3A (general transcription factor IIIA)
- PSMB10 (proteasome 20S subunit beta 10)
- NUP88 (nucleoporin 88)
- HLA-C (major histocompatibility complex, class I, C)
- TAF9 (TATA-box binding protein associated factor 9)
- CCL3L1 (C-C motif chemokine ligand 3 like 1)
- GRPEL1 (GrpE like 1, mitochondrial)
- COPS6 (COP9 signalosome subunit 6)
- SIGMAR1 (sigma receptor chaperone 1)
- IPO7 (importin 7)
- APOA1 (apolipoprotein A1)
- HSPB1 (heat shock protein family B (small) member 1)
- EIF3B (eukaryotic translation initiation factor 3 subunit B)
- IFNG (interferon gamma)
- LEP (leptin)
- IL6 (interleukin 6)
- ADIPOQ (adiponectin, C1Q and collagen domain containing)
- TNF (tumor necrosis factor)
- LPL (lipoprotein lipase)
- CYP3A4 (cytochrome P450 family 3 subfamily A member 4)
- PPARG (peroxisome proliferator activated receptor gamma)
- IL1B (interleukin 1 beta)
- NOS3 (nitric oxide synthase 3)
- WNT10A (Wnt family member 10A)
- CASP3 (caspase 3)
- CAT (catalase)
- AKT1 (AKT serine/threonine kinase 1)
- BCL2 (BCL2 apoptosis regulator)
- FAS (Fas cell surface death receptor)
- FAIM (Fas apoptotic inhibitory molecule)
- CEBPA (CCAAT enhancer binding protein alpha)
- NFKBIA (NFKB inhibitor alpha)
- MYOD1 (myogenic differentiation 1)
- IL4 (interleukin 4)

Link: http://ctdbase.org/detail.go?type=disease&acc=MESH:D015658
